neuromedin U binding
Rattus norvegicus, Gene Ontology annotations

Interacting selectively and non-covalently and stoichiometrically with neuromedin U, a hypothalamic peptide involved in energy homeostasis and stress responses.

Identifier: GO:0042924
Synonyms: NMU binding
Parent terms: is a neuropeptide binding
Aspect: molecular function
Evidence codes: ISO sequence orthology

Genes annotated directly (2):
- Nmur1 (neuromedin U receptor 1): enables, ISO
- Nmur2 (neuromedin U receptor 2): enables, ISO
